PMC5012864-elife-16220-supp2.xlsx-Dn Adjp 0 05-Gene
Homo sapiens, Enrichr library Rummagene signatures

Study: PMC5012864
Set type: gene sets mined from supplementary tables of open-access papers
Resource: https://rummagene.com/

Labelled down (339):
AAK1, ABL1, ACVR1B, ACVR2A, ACVR2B, ACVRL1, ADCK2, ADCK5, AK1, AK4, AK4P3, AKT2, ALK, ALPK3, AMHR2, ATM, AURKB, AXL, BCR, BLK, BMP2K, BMPR1B, BMX, BRAF, BRD3,
BRD4, BRSK2, BTK, BUB1, BUB1B, C8orf44-SGK3, CALM2, CALM3, CAMK1, CAMK1D, CAMK2B, CAMK2D, CAMK2G, CAMK4, CAMKV, CDC42BPA, CDC7, CDK10, CDK11A, CDK11B, CDK12, CDK13, CDK14, CDK15, CDK18,
CDK19, CDK4, CDK5, CDK9, CDKL3, CERK, CERT1, CHKB, CIT, CKM, CKMT1A, CKMT1B, CLK2, CLK3, CLK4, CMPK1, CSNK1D, CSNK1G1, CSNK1G2, CSNK1G3, CSNK2A2, DAPK1, DBF4, DCAKD, DCLK1,
DDR1, DGKA, DGKB, DGKE, DGKH, DGKQ, DMPK, DYRK1B, DYRK3, DYRK4, EGFR, EIF2AK3, EPHA1, EPHA2, EPHA4, EPHA5, EPHA7, EPHB2, EPHB4, ERBB2, ERBB3, ETNK2, FER, FGFR2, FGFR3,
FGR, FLT3, FLT4, FN3KRP, FRK, GALK1, GALK2, GCK, GK2, GRK1, GRK3, GRK5, GSK3B, GUCY2C, GUK1, HCK, HIPK2, HK1, HUNK, IKBKB, ILK, IP6K1, IP6K2, IRAK1, IRAK3,
ITK, ITPKB, ITPKC, JAK1, JAK2, JAK3, KHK, KSR2, LATS1, LATS2, LMTK2, LTK, LYN, MADD, MAP2K1, MAP2K2, MAP2K4, MAP2K5, MAP2K6, MAP2K7, MAP3K1, MAP3K13, MAP3K20, MAP3K3, MAP3K5,
MAP3K7, MAP3K8, MAP4K1, MAP4K2, MAP4K3, MAPK10, MAPK11, MAPK14, MAPK4, MAPK6, MAPK7, MAPK8, MAPK9, MAPKAPK2, MAPKAPK3, MAPKAPK5, MARK1, MARK3, MAST1, MAST2, MAST4, MELK, MET, MKNK1, MKNK2,
MRC2, MTOR, NADK, NAGK, NEK4, NEK6, NME1, NME4, NME6, NME7, NPR2, NRBP1, NRBP2, NRK, NTRK1, NTRK2, NTRK3, NUAK1, PACSIN1, PAK1, PAK2, PAK3, PAK4, PANK4, PAPSS1,
PASK, PCK1, PCK2, PDK1, PDK3, PDPK1, PDPK2P, PDXK, PEAK1, PFKFB1, PFKFB4, PGK1, PHKA2, PHKB, PHKG1, PI4K2B, PI4KA, PIK3CB, PIK3R4, PIM3, PINK1, PIP5K1A, PIP5K1C, PIP5KL1, PKDCC,
PKLR, PKN1, PKN3, PLK1, PLK2, PLK3, PLK4, PMVK, PRAG1, PRKAA1, PRKAA2, PRKCD, PRKCE, PRKCQ, PRKCZ, PRKD1, PRKD2, PRKD3, PRKG2, PRKX, PRKY, PRP4K, PRPS1, PTK2, PTK2B,
PTK7, RAF1, RET, RFK, RIOK1, RIOK3, RIPK1, RIPK3, RIPK4, ROCK1, ROCK2, ROS1, RPRD1A, RPS6KA1, RPS6KA4, RPS6KA5, RPS6KB1, RPS6KB2, RPS6KC1, RSKR, RYK, SCYL1, SGK1, SGK3, SIK2,
SLK, SMG1, SPEG, SRMS, SRPK1, STK10, STK16, STK17B, STK24, STK25, STK3, STK32A, STK32B, STK32C, STK35, STK38, STK40, STRADA, STRADB, STYK1, SYK, TAOK3, TEC, TEK, TESK2,
TEX14, TGFBR1, TGFBR2, TIE1, TK1, TK2, TKFC, TLK1, TLK2, TNIK, TPD52L3, TPK1, TRIB1, TRIO, TRPM7, TRRAP, TSSK1A, TSSK1B, TSSK3, TSSK6, TTBK2, TXK, TYK2, TYRO3, UCK1,
UCK2, UCKL1, UGP2, UHMK1, ULK3, VRK1, VRK2, VRK3, WEE1, WNK1, WNK2, WNK3, YES1, ZAP70
